Organism: Mus musculus
Source: miEAA, miRBase Seed family mature

microRNAs (1):
mmu-miR-28a-3p

microRNA set: ACUAGAU
